Organism: Sus scrofa
Source: Gene Ontology annotations
Aspect: biological process
Evidence codes: IEA electronic annotation; ISS sequence or structural similarity

Genes annotated directly (3):
- ARHGEF2 (Rho/Rac guanine nucleotide exchange factor 2): involved in, IEA; ISS
- SOX5 (SRY-box transcription factor 5): involved in, IEA
- TEAD3 (TEA domain transcription factor 3): involved in, IEA

GO term: asymmetric neuroblast division
The process resulting in the physical partitioning and separation of a neuroblast into two daughter cells with different developmental potentials.
Identifier: GO:0055059
Parent terms: is a asymmetric cell division; is a cell fate commitment; is a neuroblast division
